microRNA set: negative regulation of smooth muscle cell apoptotic process (GO:0034392)
Species: Mus musculus
Database: miEAA, GO Annotations indirect mature

microRNAs (38):
mmu-miR-105 mmu-miR-1192 mmu-miR-133a-3p mmu-miR-149-5p mmu-miR-155-5p mmu-miR-15a-5p mmu-miR-183-5p mmu-miR-18a-5p mmu-miR-19a-3p mmu-miR-1a-3p mmu-miR-205-5p mmu-miR-223-3p mmu-miR-26a-5p mmu-miR-29a-3p mmu-miR-29b-3p mmu-miR-301b-3p mmu-miR-3065-5p mmu-miR-3090-5p mmu-miR-30e-5p mmu-miR-329-3p mmu-miR-344-3p mmu-miR-346-3p mmu-miR-34b-5p mmu-miR-362-3p mmu-miR-362-5p
mmu-miR-466f-3p mmu-miR-466i-3p mmu-miR-466m-3p mmu-miR-466o-3p mmu-miR-466q mmu-miR-467f mmu-miR-494-3p mmu-miR-495-3p mmu-miR-669c-3p mmu-miR-669f-3p mmu-miR-709 mmu-miR-7b-5p mmu-miR-9-5p
